Organism: Rattus norvegicus
Source: Rat Genome Database disease ontology annotations
Evidence codes: ISO sequence orthology

Genes annotated directly (11):
- Chmp2b (charged multivesicular body protein 2B): ISO from CTD PMID:17956895; ISO PMID:22366797
- Hsp90aa1 (heat shock protein 90 alpha family class A member 1): ISO PMID:20886841
- C9orf72 (C9orf72, member of C9orf72-SMCR8 complex): ISO from CTD PMID:25442110
- Tmem106b (transmembrane protein 106B): ISO from CTD PMID:20154673
- Nefl (neurofilament light chain): ISO PMID:29368621
- Fus (Fus RNA binding protein): ISO PMID:21408206; ISO PMID:21847626
- Grn (granulin precursor): ISO PMID:17228326; ISO PMID:17950702; ISO PMID:19158106; 2 more | onset, ISO PMID:18192287
- Optn (optineurin): ISO PMID:21360076
- Sigmar1 (sigma non-opioid intracellular receptor 1): ISO from CTD PMID:24885036
- Tardbp (TAR DNA binding protein): ISO PMID:17023659; ISO PMID:20660618; ISO PMID:21667065; 2 more
- Bdnf (brain-derived neurotrophic factor): ISO PMID:22596272

Shown not to apply (2):
- Bdnf : no association, ISO PMID:22596272
- Chmp2b : no association, ISO PMID:20412296

Further genes annotated to more specific terms (45):
Jagn1, Vcp, Slc20a2, Chrnb4, Ttc3, Sqstm1, Tuba4a, Fos, Kif5a, Creb1, Hnrnpa1, Glt8d1, Ccnf, Tbk1, Csde1, Tnk1, Egf, Hnrnpa2b1, Tnf, Snca, Marchf4, Trem2, Adam10, Arsa, Psen1,
Anxa11, Lrrk2, Erbb4, Tubb4a, Mapt, Ubqln2, Atf2, Setx, Sncb, Prkn, Mobp, Prnp, Tm2d3, Map2k6, Mef2c, Csf1r, Cyld, Chchd10, Bace2, Hnmt

Disease: Frontotemporal Lobar Degeneration
Heterogeneous group of neurodegenerative disorders characterized by frontal and temporal lobe atrophy associated with neuronal loss, gliosis, and dementia. Patients exhibit progressive changes in social, behavioral, and/or language function. Multiple subtypes or forms are recognized based on presence or absence of TAU PROTEIN inclusions. FTLD includes three clinical syndromes: FRONTOTEMPORAL DEMENTIA, semantic dementia, and PRIMARY PROGRESSIVE NONFLUENT APHASIA.
Identifier: DOID:9002031
Synonyms: Frontotemporal Lobar Degenerations; FTLD; FTLDs
Parent terms: is a dementia; is a TDP-43 Proteinopathies
Child terms with annotated genes: progressive non-fluent aphasia (1); frontotemporal dementia (52)
